isocitrate metabolic process (GO:0006102)
Homo sapiens, miEAA, GO Annotations indirect mature

microRNAs (49):
- hsa-miR-103a-2-5p
- hsa-miR-103a-3p
- hsa-miR-107
- hsa-miR-1184
- hsa-miR-1226-3p
- hsa-miR-1250-3p
- hsa-miR-1260b
- hsa-miR-16-5p
- hsa-miR-183-5p
- hsa-miR-1915-3p
- hsa-miR-197-3p
- hsa-miR-26b-5p
- hsa-miR-3074-5p
- hsa-miR-30a-5p
- hsa-miR-30c-5p
- hsa-miR-3125
- hsa-miR-3150b-3p
- hsa-miR-3154
- hsa-miR-320a-3p
- hsa-miR-335-5p
- hsa-miR-342-3p
- hsa-miR-3916
- hsa-miR-4434
- hsa-miR-4516
- hsa-miR-4524b-3p
- hsa-miR-4709-5p
- hsa-miR-4726-3p
- hsa-miR-4784
- hsa-miR-498-5p
- hsa-miR-5001-3p
- hsa-miR-5703
- hsa-miR-615-3p
- hsa-miR-6731-5p
- hsa-miR-6760-5p
- hsa-miR-6764-5p
- hsa-miR-6770-5p
- hsa-miR-6778-3p
- hsa-miR-6791-3p
- hsa-miR-6829-3p
- hsa-miR-6836-3p
- hsa-miR-6840-3p
- hsa-miR-6847-5p
- hsa-miR-6859-5p
- hsa-miR-6884-3p
- hsa-miR-7-5p
- hsa-miR-7152-5p
- hsa-miR-7515
- hsa-miR-8085
- hsa-miR-922
